# Pancreatitis

Organism: Homo sapiens
Source: Enrichr library Jensen DISEASES
Set type: genes associated with a disease
Resource: http://diseases.jensenlab.org/

Genes (84):
- A2M (alpha-2-macroglobulin)
- ADH1B (alcohol dehydrogenase 1B (class I), beta polypeptide)
- ADH4 (alcohol dehydrogenase 4 (class II), pi polypeptide)
- ADH5 (alcohol dehydrogenase 5 (class III), chi polypeptide)
- ALB (albumin)
- ALDH2 (aldehyde dehydrogenase 2 family member)
- APOA5 (apolipoprotein A5)
- APOC2 (apolipoprotein C2)
- CA2 (carbonic anhydrase 2)
- CALCA (calcitonin related polypeptide alpha)
- CASP3 (caspase 3)
- CCK (cholecystokinin)
- CCKAR (cholecystokinin A receptor)
- CCL2 (C-C motif chemokine ligand 2)
- CCL28 (C-C motif chemokine ligand 28)
- CD4 (CD4 molecule)
- CD8A (CD8 subunit alpha)
- CEACAM5 (CEA cell adhesion molecule 5)
- CEL (carboxyl ester lipase)
- CELA1 (chymotrypsin like elastase 1)
- CELA3A (chymotrypsin like elastase 3A)
- CELA3B (chymotrypsin like elastase 3B)
- CFTR (CF transmembrane conductance regulator)
- CLDN2 (claudin 2)
- CLPS (colipase)
- CPA1 (carboxypeptidase A1)
- CPB1 (carboxypeptidase B1)
- CRP (C-reactive protein)
- CTRC (chymotrypsin C)
- CTSB (cathepsin B)
- CXCL8 (C-X-C motif chemokine ligand 8)
- DPP4 (dipeptidyl peptidase 4)
- ELANE (elastase, neutrophil expressed)
- F2RL1 (F2R like trypsin receptor 1)
- GAST (gastrin)
- GCG (glucagon)
- GGT1 (gamma-glutamyltransferase 1)
- GPIHBP1 (glycosylphosphatidylinositol anchored high density lipoprotein binding protein 1)
- GRP (gastrin releasing peptide)
- HMGB1 (high mobility group box 1)
- HRAS (HRas proto-oncogene, GTPase)
- HSA-MIR-216A-5P
- ICAM1 (intercellular adhesion molecule 1)
- IL10 (interleukin 10)
- IL1B (interleukin 1 beta)
- IL6 (interleukin 6)
- INS (insulin)
- KLK4 (kallikrein related peptidase 4)
- KNG1 (kininogen 1)
- KRAS (KRas proto-oncogene, GTPase)
- LMF1 (lipase maturation factor 1)
- LPL (lipoprotein lipase)
- MIR217 (microRNA 217)
- MORC4 (MORC family CW-type zinc finger 4)
- MPO (myeloperoxidase)
- PCLAF (PCNA clamp associated factor)
- PGPEP1 (pyroglutamyl-peptidase I)
- PNLIP (pancreatic lipase)
- PPY (pancreatic polypeptide)
- PRSS1 (serine protease 1)
- PRSS3 (serine protease 3)
- PRSS58 (serine protease 58)
- PTF1A (pancreas associated transcription factor 1a)
- PTH (parathyroid hormone)
- REG1A (regenerating family member 1 alpha)
- REG1B (regenerating family member 1 beta)
- REG3A (regenerating family member 3 alpha)
- SCT (secretin)
- SERPINA1 (serpin family A member 1)
- SERPINC1 (serpin family C member 1)
- SHPK (sedoheptulokinase)
- SMUG1 (single-strand-selective monofunctional uracil-DNA glycosylase 1)
- SPINK1 (serine peptidase inhibitor Kazal type 1)
- SST (somatostatin)
- STXBP3 (syntaxin binding protein 3)
- TAC1 (tachykinin precursor 1)
- TACR1 (tachykinin receptor 1)
- TGFB1 (transforming growth factor beta 1)
- TLR4 (toll like receptor 4)
- TMPRSS15 (transmembrane serine protease 15)
- TNF (tumor necrosis factor)
- TP53 (tumor protein p53)
- TRPV1 (transient receptor potential cation channel subfamily V member 1)
- XK (X-linked Kx blood group antigen, Kell and VPS13A binding protein)
